Gene list: VIIIB (part 1 of 2)
Species: Homo sapiens
Database: Harmonizome dataset Allen Brain Atlas Adult Human Brain Tissue Gene Expression Profiles
Set type: tissue
Association: gene-tissue associations by differential expression of gene across tissues
Measurement: gene expression by microarray

High expression (2272):
ARAP3, INTS4P1, TNFSF9, CLCNKA, WHAMM, FLJ20712, CHRNA6, RSL1D1, CPLX4, DENND5B, P4HA3, CALHM1, DRICH1, ILDR1, STAC3, VEGFD, ORC6, ESYT3, BDKRB1, SPTBN5, PRSS33, LOC100130100, BEST3, LINC00029, LINC00312,
ENO3, LACTBL1, KRT34, SIDT1, SNAI2, FPR2, IL17RE, UBE2C, CELA3A, INTS6L, SMPDL3B, INTS4P2, MYL4, MADCAM1, GP6, SGCA, MACROH2A1, SPINT3, KRTAP4-4, CTBP2P5, RAG1, UPP1, LINC00619, CHRNB3, CWC22,
ICMT, GPR68, TRIM4, PRCD, CUX1, ZAR1L, EOMES, SMARCB1, ATP8B2, PIP5KL1, SH2B2, PRAC1, GRK5, LOC100132644, ATP4A, CD70, LOC729887, IL17RC, S100A7, RNF222, HDHD5-AS1, ZNF562, CCNQP1, ZSWIM5, MIRLET7BHG,
PMS2, ZNF83, SPAG4, CLEC4M, MAN1B1, TMCC1, YIPF7, SRSF4, OR2T1, ZAN, HPDL, GBGT1, TNNC1, LCE2C, TMEM102, LRRC47, ZSCAN10, DOP1B, ZNF525, LOC440180, LRRC37A16P, ODF4, PBOV1, ECHDC2, KLC3,
CCNJ, TRIM67, KRTAP10-3, CLEC4G, DGCR5, RAD51AP2, INE1, LINC00334, STK17A, MGC70870, SULT1A2, ADARB1, WFDC1, SPRR4, DFFB, PCGF2, MGA, SLC25A53, NOXO1, PSMB11, TPT1-AS1, CLEC16A, KRTAP6-2, CXCR5, COLQ,
PMS2P10, LRRC37A3, ADAMDEC1, BDKRB2, LRRC26, MBL1P, AGAP11, LRRC38, OTX2, JARID2, LCMT2, PDLIM3, PPCDC, ZNF468, FASTKD1, CD164L2, OR51G2, SCX, PSMD6, DUSP10, THPO, L3HYPDH, LRIT2, C1QTNF3, TRIM32,
ILKAP, VIT, SLC5A5, RAB3IP, SFTPA1, TBC1D9, NCOR1P1, KNG1, EIF3A, USP45, LGALS12, FIMP1, COX20, MKNK1, ZNF550, AFMID, ABCG4, OR6N1, TPCN1, PDZK1, MYMK, KLHL31, OPLAH, FSD2, SLN,
MINDY2, NIBAN3, LOC100129478, ORAI2, MPP4, RNF183, ADGRF3, MFSD2B, ZNF844, SPAM1, MAB21L4, ATP7B, EPPK1, OIP5-AS1, CHRNA10, RIPK3, LOC100286946, QRICH2, NAXD, KRTAP5-3, ALDH1A3, C18orf15, MOB3C, SRGAP2C, C20orf203,
ADAMTS2, TMEM51, BMP4, FLJ11292, MACROD1, SLIRP-OT1, TEKT3, RXFP4, LAX1, TENT5B, PRIM1, SRRM3, HILPDA, METTL24, SPRR3, TPTE2P1, UBE2G2, MB21D2, TRMT9B, RSRC2, PARGP1, BCL2L15, AKAP1, FNDC5, MAPT-AS1,
LOC100133131, ARMS2, B4GALT4, LOC100288798, TIMP4, ADORA2A-AS1, ZNF205-AS1, LOC100128288, LINC02877, VN1R2, SLC37A1, GCK, FOXD3, ZC3H18, NFYC, SEBOX, KRT19, LOC100129104, TTBK1, CYP1A2, XIRP1, PKLR, STAG3L1, LIF, CCT4,
KRT24, HDAC3, MATN1, LRRC37A17P, DYNAP, ARVCF, ALS2CL, SUCLG1, CES3, RPGR, LPAR2, SLC2A11, AASDH, TSPO2, ANKRD36B, KRTAP21-2, CNNM4, TSNARE1, DTX2P1-UPK3BP1-PMS2P11, LOC100131471, COQ9, SLC16A13, TMEM237, CEP95, ABCA11P,
AFF3, PCDHA9, ANGPTL7, C4BPB, GFRA4, LYSET, LOC440461, SLC29A2, CCNB1IP1, LOC653602, HSPB7, TBC1D3F, NGFR, ARHGEF19, SMCHD1, BCORL1, ZNF416, HPX-2, TUBD1, DEFB129, JAML, CIDEB, ESPNL, NUBP1, CSDC2,
GPR180, REV1, LCE2A, KLK3, DPEP1, POLB, ZNF493, OR5A2, ZNF534, CD1B, DNAJC3-DT, UPF3B, HEATR4, SMCP, CD209, H4C14, CCR9, LRRC74BNL, PPP1R17, ZNF600, ATP23, TBC1D31, CDH24, LOC100287825, IL15,
ANKK1, PHKG1, MPP3, RAX2, ADAMTS16, GFPT2, SMNDC1, HNRNPA1L2, ZNG1E, AREL1, LOC100128239, PPP1CC, CTBP2P4, PGPEP1L, H3C6, B3GNT3, STK17B, ZC3H6, LOC283861, NEUROG2, TNIP3, SLAMF8, GLCE, SOCS1, SRD5A2,
SPRY2, CA8, ZNF638, PRSS30P, CROCCP3, LOC100147773, DBIL5P, PGK2, LOC90834, CXCR2P1, RHOD, FCN3, ZNF124, PLVAP, AGAP4, RBMXL1, MRPS5, SYNE1, FZD10-AS1, LOC154761, H3-4, MAPKBP1, GUCA2B, DEFB4A, GIPC3,
RRM2, FAM117A, CEP112, LGR6, MLXIPL, MPV17L, KRTAP20-2, KRT10, HSD11B2, SPON2, WHAMMP3, NOAZFP, KRT4, IGSF9B, PRSS8, OR5C1, LINC00900, TNF, RSKR, KCNV2, NAIP, PRG3, SH3BP1, ACSF2, POM121L1P,
SPOCD1, ERVW-1, CBX7, HOXD9, SND1-IT1, BCL2A1, CLK3, CEP83-DT, LOC643630, LOC100288367, KRT33B, FUT1, TMEM63C, KIAA1143, LOC441204, NR4A2, SPPL2B, ZNF496, ZNF578, OPN1LW, ALDH1A1, DUOXA2, DNAJC4, DUS1L, CNKSR1,
NCR3, KRTAP4-5, MARS2, TEX101, PLEKHG6, SEC14L1, TAS2R13, SLC6A7, RGPD1, NCK2, RAB43, TRABD2B, TFAP2A, IGF2BP2, LOC284926, SLC35G4, MDK, ELP1, GGA2, RHPN2P1, KIF18B, ZNF549, TNMD, LOC150776, SERPINB10,
SCLT1, MYO5C, CBS, VLDLR-AS1, MSTN, SKOR1, PRP4K, CTDSP1, MAVS, KLHL34, OR6T1, SMG1P2, MYRFL, FEM1C, SPRY3, AARS2, DBP, ISM2, BBC3, FHIP1A, PTMS, RPL21P44, EEFSEC, MAU2, CYP2E1,
CTAG1B, ZFX, CES2, CNTN6, HSD17B1, ESRP2, NDUFA10, PHC1, NREP, SHROOM3, OSBPL2, HDHD3, PAPPA2, ALAS1, LRRC10, RALGAPA2, SPACA6, IRS1, DHRS4L2, PRDX3, CAPN14, NDST2, EPHA1, NTRK3, ILF3-DT,
APRG1, CYAT1, LOC729732, FZD7, ZBTB40, FCRL5, ZNF273, MORF4, MAP3K21, INSM1, C1orf74, CDH16, ZBTB38, RFC3, SPATA20, FANCG, TRANK1, CTAGE10P, RPL18AP3, FBXO4, ZNF408, PKMYT1, PATJ, ZRANB1, NUPR2,
CCDC148, CCSER1, HOMER3, APPL1, ZNF445, ZNF137P, ZNF382, SYT12, CCT8, LGR4, PTH2, C5orf24, CTSE, RPS6KA5, NR3C1, MARK3, CEP192, COG2, ESM1, ZNF800, POLR2K, POLE3, POLQ, ZNF763, TBC1D3P5,
PIGV, KRT31, LOC729222, ARID3C, TCAF2, LRCH1, TMEM105, CLCNKB, PPP2R2D, ZBED5, MORC3, KIF2C, GLCCI1, RCAN3, PDSS1, HDDC2, PRR15L, GPR27, SCNN1D, ST20, KRTAP4-11, ZNF132, TNFRSF18, KIAA0087, COQ10B,
SNRPN, ZNF840P, ZNF263, ICA1L, ZNF446, CERS5, NAAA, HCG4, VHRT, FGL2, PABPN1L, SUPT20HL1, NACA, KRTAP10-1, OR2C1, GALNT7, CMTM2, ANKRD12, SPDYE2, PCDHGB6, ZNF385D, ARSJ, APBA3, SNRK, ITPRIPL1,
RTL3, CFAP298, KCTD8, TSEN2, TRIM55, MUTYH, MASP2, SKIDA1, VSIG8, TSC1, RNFT1, SFXN4, BEND3P3, ANKLE1, FLJ42393, POU2F1, ANKRD49, RPL24, LOC646127, ZFP30, IRF1, RPUSD4, URI1, ITGA2B, ZNF417,
ATN1, TTF1, GOLGA2P5, LOC649305, RHBG, SSPOP, KRT32, NACA2, FDXR, NINL, RIT2, PLA2G4D, ZHX3, LCN8, HNRNPU, ZNF430, ZNF862, ANP32A-IT1, CLEC18B, PARL, IRF2BP1, RETN, BHLHE22, C3orf62, LOC728637,
OR1D2, ZXDB, UNC80, MOGAT2, EXOSC10, PLAGL2, COG3, FKBP3, TMEM74, BLM, ERMARD, ZNF611, RBIS, IBA57, LCE2D, PCDHGB7, ARSG, IL16, RELN, NDUFB4, CALN1, ABCA7, EPB41, PURA, KRTAP4-2,
VCAN, TRMT11, RPL17P50, WASF3, PMS2P3, CD28, UGT2B10, ELK3, GPR135, ZNF57, GPR158, ULK2, KLHL24, H1-3, USP4, NSFP1, RPS3A, CYP2A13, ZNF354C, ELOVL3, SNED1, EIF2S3, BUB1B, LOC439933, CSRP2,
MSRA, C10orf95, SLC22A14, VN1R1, CATSPER2, DSCR10, OR1F1, EZH1, ZNF283, BRCC3, ECI1, EVA1C, GTF2E2, NXPH4, MARCHF8, INSL3, GRID2, PDE9A, FBXL22, ZNG1F, RNF152, RALGPS1, GRM6, ZNF543, BTBD17,
ATP2A3, ZNF551, KAZN, WHR1, SIRAL2, SCAND2P, SAV1, ZNF816, TIMM9, RPL13P5, TOE1, LINGO3, ZNF789, LY6G6C, FBXW10, TVP23C, ZSCAN22, TLX3, GPX7, SNHG10, OR7G2, LOC100129138, CBR3, KRTAP5-11, LRRC37A4P,
KRTAP4-3, SINHCAF, OPRM1, CDH22, SYCN, GLIS1, ZNF616, GNG13, RPL9, OR2V2, GDF10, USP27X, IMMP1L, APMAP, GPRIN3, VHL, LOC644135, ZNF813, H2BW2, SCNM1, MYH14, REV3L, C9orf153, PLCB4, KDM6B,
HDAC10, NRK, ZNF625, MSX2P1, LOC391322, GCNA, SLC4A5, GOLGA6C, COQ10A, ZNF726, ZKSCAN4, MRGPRF, PCDHA5, AKR7A2P1, ARID3A, GRM1, GUSB, RPUSD2, EML5, UQCRC2, IL11, SRSF7, IDI2, ZDHHC8BP, TMSB15A,
CAPN8, ZNF875, LOC728175, ELK4, MCM5, SEPTIN7P9, NMRK1, CLIP1, MIR124-1HG, KRT39, ZNF322P1, SEC31B, SLC13A2, AKAP12, IP6K2, TRIM7, RAB33B, CTRL, NFS1, TGIF2LY, KIR3DL3, BCL6, NISCH, FANCE, HNRNPA1P12,
AURKC, PLAC8L1, LOC100132705, MINAR1, RBM27, PIGH, YEATS4, RABL6, SRSF1, TRIM74, PLG, FANCD2, ARTN, MTNR1A, NFATC3, SS18L1, TDRD6, TSPAN11, GOSR1, TEKT4, LINC01003, RP9, CGGBP1, COL22A1, CYP20A1,
PPM1H, ITPR1, ADAM11, LUC7L3, ZNF738, ALDOC, TNRC18, TENT4A, PDC, BRWD3, MYLK3, TMEM129, CCDC154, PCP2, PCDHAC1, ATP5F1B, ZNF491, ZNF681, MIGA2, PRSS22, LOC284825, DND1P2, P2RX4, ADAMTSL2, RPAP2,
SYF2, IRF6, ARHGEF33, FSCN2, LINC00847, MYCBPAP, NEMF, H4C1, MGAT1, C3orf18, CPAP, SULT1A3, HEATR3, MTERF2, ZIC2, MEPCE, TIMM21, H4C8, IFNE, MST1R, LOC100129917, EIF3LP3, ATP6AP1L, CALB1, EBF1,
F2, MMP9, TMEM229B, NTM, HNRNPA0, AMY2A, AMY1B, BAGE3, RPL26, CCAR1, TRIM17, ESPN, LYST, SH3GL2, PURB, COL8A2, PIK3R3, PHTF1, RBMY1A3P, AS3MT, RIC1, ZFP2, ZNF211, ZNF256, KPLCE,
ZNF709, DHDDS, NFYC-AS1, ZNF32, NANOGP1, SYNGR1, NKAPD1, TTC21B, BMS1P20, FAM133B, ZNF429, EFCC1, CPN1, AGAP9, ZNF595, GUSBP3, CCDC144NL, LINC01000, ZNF528, TUT4, WRNIP1, MTPAP, SLC22A5, GALNT12, EYA3,
ALKBH1, NR2F2-AS1, BMF, PRRT4, ZNF230, MRPL43, ALPL, RYK, AGL, UTP18, DEK, LOC283588, EPM2AIP1, RUMY4, KSR2, RPL17, FAM131C, AMBRA1, BAG3, SAMD14, C16orf90, KHDRBS1, IGIP, COL27A1, LINC01205,
SYT14, KLHL29, NYNRIN, ADAMTSL1, ZNF696, RBP2, PAX2, USP47, LOC100130987, USP34, CPN2, STPG4, POP1, TPR, ZBTB48, IDNK, CDK13, ZNF44, EPS8L2, ZNF354B, ATL2, XRRA1, APOBR, ZDHHC2, LRTM3,
PTCHD1, COMMD5, LCAT, GPATCH8, PAPOLB, NBEAL2, TIMM29, OTOP3, LZTS3, ZNF556, RYR1, FLRT3, ZNF547, TPRKB, USP36, ZNF14, ZNF134, MRPL45, LSMEM1, CNPY4, RADIL, CCDC110, ERC1, CCDC82, ZNF251,
ZKSCAN7, TRIM11, CPT1B, DAND5, CDON, L1TD1, ZNF784, ZNF250, PRSS55, SLFNL1, LDLRAP1, SH2D6, MORN1, TERF1, UPK3B, BAZ1B, ZNF544, FCRL6, NUP188, LOC100130357, SUN5, SUPV3L1, KASH5, TLCD4, CHN2,
TOR2A, TNFRSF25, SEL1L3, LINC00921, MTA1, LOC100132147, PPARGC1B, SYT9, PCDHGA11, FSTL5, PWARSN, MIA, ZNF773, LEAP2, TIA1, ANKRD6, SRRM4, MOCOS, ZNF740, PRAG1, SIGMAR1, SLC9A8, TRPC3, ZFAND4, BTNL2,
TSGA13, PCM1, SSU72L6, NACA4P, FABP7, RRH, HNRNPA1P60, LOC441722, CCDC93, RAPGEF6, KRTAP21-1, ZNF576, XAGE3, TRIM9, TLR9, LMNB1, RPL7, CLK4, GJA5, IGHG4, POU5F2, ZNF451, ZNF154, RBM5, BLMH,
TLE2, METTL25, RBM25, OR10H1, N4BP3, FBXW10B, IPO5P1, EIF3E, ZNF812P, DHX15, WDR62, RDH13, LINC00304, RRAGD, MAML3, TUBE1, ACAP1, ZNF596, CTAGE1, CDYL2, CAMK2N2, WRAP73, ACY1, UBA2, UBAC1,
FGF20, KCNK1, PSMA2, PNISR, HNRNPUL2, MED6, TSPAN9, C8orf58, PRR35, GMEB2, ABCA10, RPL23AP32, NACAD, TOB2P1, SETD5, LOC220729, CASQ2, CROCC, CHD7, ZNF618, CCDC142, MLH1, DDX11, CRYGS, OR2A12,
MAGOHB, NEK4, NHLH2, TTC16, RDM1, MROH8, CERKL, LOC494141, OR8H3, LURAP1L, LOC401010, PLA2G2C, NMUR1, CUL7, LAMC2, LOC100134173, LHFPL6, MRPS31, STAT2, SFSWAP, EIF2B3, GOLGA4, HELQ, IGDCC3, SPATA7,
COLEC11, IFITM10, USP42, TOP3A, MNMIP1, LOC100129492, KLHL3, ARHGEF39, SLC10A2, LIG3, LHX1, SPINK6, LINC01341, SBK1, NAB1, RPL5, DCAF10, BIRC5, CAPRIN2, FAAP20, NUP210, PCDHA1, GOLGA8A, FAM222A-AS1, P2RY11,
GPLD1, ZNF287, MTSS1, RASGEF1C, HCAR2, ZBTB46, RPS10P7, MFSD6L, C17orf58, ZIC4, PPIG, ALDH1A2, PTPRB, SMG1, ZDHHC21, CNNM3, RPL14, NEUROD1, USP3, SETD2, CTBP2, AQP7, LOC730268, ZSWIM9, SENP1,
MCM3AP-AS1, EZHIP, NR2C1, ZNF160, BTBD7, OR13J1, LINC00473, WAC, ZSCAN23, ZNF440, PCDHGB3, RPL8, LOC442572, DROSHA, MSANTD2, FLYWCH1, SRGAP2, RHOF, MIDEAS, PDCD7, TLL1, ZNF274, CPSF6, SMIM20, PER2,
ZNF529, ITGBL1, ZNF827, PTEN, PDK1, RPL3P2, SHF, RLF, CSNK2A3, TFDP3, SHMT1, TRIM52, LOC646670, SFPQ, UPF1, EPB41L5, NT5C, PIP5K1B, DCUN1D2, PDXDC2P-NPIPB14P, MUC5AC, LOC253842, GDPD3, SLC26A2, ZIM2,
BRPF1, C2CD5, CD14, SERTAD3, CROCCP2, PCDHGC4, CDHR2, COL6A1, NANOG, ITGB1BP2, ZNF552, THSD1, BTN2A1, GTF3C4, SCGN, SUPT16H, CHAD, ETV2, AMH, ORAI3, PANX2, TBC1D3, RBM4B, TTLL13, VTN,
RPS4X, SLC9A5, OR13A1, PPP2R5B, RFESD, SLC49A3, MPZL3, PTCH2, TRMT6, GCHFR, NRDE2, CHGB, ZNF669, IGLL1, LBX2-AS1, SHPRH, CRAMP1, PTPN2, SMG1P7, ZNF334, ELP6, XIST, MRNIP, RNF150, MKNK2,
H4C2, ZNF292, DESI2, SMG1P1, CADPS2, WDR20, TRIM46, UBN2, LRFN4, PGAM2, TRMT10B, RPL13AP5, PRCP, DISP2, HFM1, IFFO2, COQ8A, H2BW4P, H3P6, MROH1, L2HGDH, CMTM7, ZNF527, ZFP14, ZNF76,
ZNF320, MUS81, CCNG2, PDE1A, RPL22, CICP26, FPGS, MED13L, STAG3L2, KLHL20, RALGAPA1, SLC35E4, AGBL3, RARS2, TNFRSF13C, TSPAN1, GRB7, KRTAP1-4, RECQL4, SCGB2B2, FBXL6, TAF7, RNF168, UBTF, PLCL2,
ATG4D, TIMM23, MRRF, LOXL2, RFLNA, NRIP2, LINC00615, PCBP3, CAPN7, TCAIM, GALNT5, SMARCC2, NEUROD2, TMED4, TSPAN5, POLR3C, ABHD2, FLT3, CHD1, CHD9, SFI1, SPDYE3, FBXL5, CEP85L, IQCN,
SNRPA1, LYPLA1, PRR16, ZNF876P, TMEM62, PCID2, SLC9D1, KLF13, COL4A2, GGT6, LAMC1, SLC39A2, NPM1P39, LOC202181, TENM1, CRTAM, CHST4, COX10, STEAP3, CLUHP3, CAMK4, MGC27345, ING3, PAX5, DND1P1,
PTPN18, WNK4, TMSB15B, COX6B2, RPL12, WFDC21P, FADS6, LARP1BP1, SRSF11, LGALS13, TBC1D23, LOC100288315, VARS2, NUP58, SEMA3G, RPP14, PUS3, EN2, DCAF13P3, GGT7, NBPF15, BRD10, ABLIM1, SLC1A3, GABRA6,
RIC3, MLXIP, PISD, P2RY8, FAM156A, DCLRE1C, HPS4, STXBP5L, ZIC5, ZNG1A, PARD6B, TOB2, HNRNPA1P35, HERC2P4, LOC493754, PLGLB1, MYNN, CHD8, PIAS4, TMEM109, POLR1E, CEACAM7, GARRE1, UNC45A, AGO4,
EIF3L, UQCRHP2, SPMIP3, KBTBD4, FRMD6, XRN2, ZNF555, RHBDL1, TMEM145, DENND2B, ZNF680, ITFG2, CHRNE, PLCXD3, DDX55, ALS2, DHRS13, SYNE4, PPP1R13L, CLMP, RORA, H2BC18, RNF115, ZNF329, PCNA,
TOPORS, FAM13A-AS1, ADAMTS18, CELF1, RPL21, MYT1, FAM106A, LINC00602, CCDC120, ARHGAP29, FH, CBLB, ZNF540, NHERF1, MAP3K2, BCL7A, LPL, CEP76, GTF3C2, CENPT, PRRC2C, YTHDC2, ANP32E, YJU2B, COG6,
KANSL1, KAT8, PPIP5K1, UNC50, TIGD3, FBXO27, CRHR1, VHLL, H3Y1, IFNA4, CCDC144A, CGN, MEG3, KCNJ12, CYGB, CLDN18, ELL, PER3, PRR11, XPA, NDUFB11, SETDB1, USP27X-DT, EIF2A, CYC1,
EIF4B, SLC36A3, TGS1, PLEKHG5, XRN1, BLOC1S4, ZNF587, PAX7, ZNF492, GFI1B, POLE, C4BPA, IPO9, ZIC1, AHI1, PCF11, HSPB2, NSUN5P1, COX19, PLA2R1, PARD6A, THAP11, MED1, PLAG1, SLC25A44,
CKMT1B, SLAIN2, KIAA1586, FUT2, CNPY1, NSUN5P2, SLC26A1, KRT18P55, ARHGEF40, MACF1, IDI1, NBPF11, ISG20L2, CARD17P, LOC100130285, LAMB2P1, PLK5, LY6G5B, DTYMK, BAHCC1, ZNF79, OR10K1, ALKBH4, MGC16142, RAB28,
U2AF1, CELA2A, CBLN1, POLR3E, DANCR, NT5DC2, PSIP1, XBP1, CTSF, TTC17, GFOD3P, FAM13A, CELA2B, LOC151174, PPFIA4, ZNF200, HM13, HAUS1, ZNF12, LINC01556, DOT1L, SMA4, PRRC1, SPAG1, IK,
LOC157562, MICAL3, PDE3B, PAGR1, HERC3, GTF2A1, ZNF546, ATP5F1A, SLC2A8, ADAM22, PRDM10, POLH, SLC19A2, CCNP, FCAMR, COQ3, KRTAP5-6, ACBD6, HMGN3, CCDC85C, MRPL39, ZNF721, AMT, KCTD14, PPP1R3E,
LOC284648, MAGEA2, TBC1D20, USP32P2, POLG, PALB2, TMEM178A, DDX31, RAB26, BNIPL, MCM3AP, ZNF280D, AVIL, ANKRD28, GJC1, H1-2, LOC100128398, BAG5, CTDSPL, MGC27382, LINC01530, EXOSC2, ZNF197, LOC441728, DCAF8L2,
ARMC8, SMYD4, LAMTOR5, IFT140, ZNF253, YDJC, FAM25C, WSCD1, LOC199882, ZNF266, KRIT1, STMND1, UNC13C, TCF4, SMAD4, CARINH, GPATCH1, HSD11B1, EPC2, ZFP91, IGFBPL1, SLC66A1, DEPDC1, TAS2R5, KCND3,
METTL4, C11orf86, GKAP1, RPS7, KIAA1614, PRSS27, VPS45, ICE2, COQ4, SNHG8, TMEM253, ZNF770, ARID2, ZNF567, SRSF10, STAG1, PLK4, EMC9, LINC00526, DNASE1L2, ZNF700, GNRH1, CKS2, USP44, INIP,
TP53TG3, HP1BP3, NUP54, NAE1, SLC9A3-OT1, NHLRC2, ZNF772, PCGF3, AMMECR1L, PCDHA11, HARS2, SUZ12, MON2, VPS16, MLLT10, ZNF324, BPTF, ZNF841, EXPH5, GFOD2, KMT5B, TIGD2, ZP2, C11orf52, KHNYN,
ZNF586, ESCO1, CXXC5, ZNF347, CPVL, DNMBP, OR1I1, SALL2, DNASE1, IFRD2, C18ORF21, SOCS7, TCEANC, MST1P2, PPA1, ANKS6, ECRG4, XRCC1, EED, NUP35, KHK, EP300, ZFP82, LYG1, REPIN1,
CREBZF, SMC3, KLHL17, SLC25A41, CENATAC, DMTF1, SLC1A6, DEPDC5, ZFYVE28, SLC2A3P1, CRTC1, THAP2, PABIR1, RIOK3, PABPC3, CRHR2, KIRREL3-AS3, NR1D2, CREB1, WDSUB1, C9orf72, TMEM120B, SPMIP4, MEI1, LOC346329,
CRY1, PKD1, LOC100133920, TONSL, TUBA3C, PHIP, LIMA1, NEIL1, SNHG17, ANKRA2, PGF, UNKL, TBC1D8, ZNF418, PDZD7, HNRNPD, NOD2, RPS21, YEATS2, SCMH1, DDX39B, TUB, MICAL2, TEFM, RBM10,
LRRC45, NELFCD, IFNA16, ST7-AS1, RSAD1, AIP, TRAF2, NUCLEOLIN, STK11IP, BRICD5, TAS2R45, TRNAU1AP, COL11A2, ZNF521, TRA2B, ZSCAN26, SHARPIN, SP5, RPS6KL1, THUMPD2, HERPUD2, WIPI1, KIF25, SLC38A10, MCM6,
ZNF394, ZNF121, SLC71A3P, SUFU, ELMO2, ZNF177, CASP8AP2, SPOP, C1orf220, NTF3, TIAM1, PDE4DIP, LIPI, SLC35F4, NRROS, PRSS1, KATNBL1, MORC2-AS1, PRKRIP1, RSF1, PLGLB2, NARS2, FAM241B, RNF103, ZNF28,
SUN1, EEF1AKMT2, KLRA1P, LOC643085, CD40, HEATR6, ULBP2, BDP1, GRAMD1A, CAMP, PLPP6, TRAPPC8, GRIK2, MDGA1, LIN7A, ANAPC16, TSLIG3B, SNRPB, AGRP, MTRF1, CNOT6L, LINC00442, ING2, MEGF11, INO80,
FAM182A, SNRNP48, INHA, CDK5RAP3, SLC25A42, CCNI, ZNF506, ATXN7, ZNF823, CNEP1R1, ZNF589, KCNK9, ZNF264, GLI1, GPR137C, NRXN3, RBAK, SH3BP5, EGFL8, EEF1AKMT3, RIMS1, SPANXA2-OT1, MTHFS, DNAH11, RNF43,
OR5B17, C20orf173, CHTF18, RNF148, FSCN3, GNPDA2, USP1, IGBP1, LPCAT3, CCT2, LINC01011, GRIN2C, ASGR1, PPWD1, RNF182, TARDBP, PPP4C, EPOR, HDX, LOC100288893, PDK2, C14orf132, STK31, POLN, PTPRR,
GBA2, SART3, PROSER1, FBXO31, GRIA4, DMC1, RRS1, SNHG12, TSTD2, LOC390282, NPW, RAD9A, SYCP1, ZC3H7A, PAXIP1-DT, UBR4, NPRL2, ENO2, LINC00265, SVEP1, POLR2D, ZNF8, PAN3, IL11RA, CT45A3,
LOC645937, PVRIG, UBTD2, ZSWIM3, CBFA2T3, CHSY1, MCTP1, PRORSD1P, USP49, TMCO2, DGKG, SEMA6C, PRDM4, KLK8, DPF3, PDE7A, PRIMPOL, ZNF282, MYO1C, CIRBP, ZNF767P, PILRA, KMT2E, POM121L9P, NPIPB5,
ZNF791, FAM167B, MED18, RPS6KA4, MXD4, BICD1, RRN3P1, BCLAF1, BIRC6, PROCA1, SF3B1, ZXDC, CDC42EP4, KCTD12, PPP1R15B, MTG2, LRRC3B, CACNA2D2, PKIB, SKA2, DEFB115, BTBD3, PI4KB, MYEF2, ATOSA,
ST20-AS1, ADAMTS5, NSUN5, GABRD, ZNF202, ZNF222, CACNA1A, CATSPERQ, RASL11B, HEXIM2, PRPH, ZNF630, LOC644006, BARHL1, PPIEL, SKI, ABHD18, NDRG4, ANKRD39, NXPH3, PPAN-P2RY11, FAM226A, C2orf92, GABARAPL2, PMS1,
CSPP1, PPP6R2, HACL1, STH, NAA16, CEP44, TLE5, MST1, RSL24D1, RBM23, GMEB1, REL, SPEN-AS1, LOC100133315, TFAM, ZNF219, ATF1, DOP1A, OR5H1, TFAP2E, TCF15, TRIM50, KCNRG, SND1, LOC727916,
IQUB, LOC100289230, RANBP10, LINC02145, PCDHA8, DDX39A, HES7, NPIPB8, SLC52A2, SLC46A2, RAF1, ZFC3H1, LSM6, CLP1, SCAF8, CKMT1A, LOC393078, ATAD5, TXNDC11, PINX1, GPR15, FNDC11, AFTPH, H3C13, TNRC6B
